# TG(18:1(9Z)/18:1(9Z)/20:4(8Z,11Z,14Z,17Z))

Organism: Homo sapiens
Source: Harmonizome dataset HMDB Metabolites of Enzymes
Set type: metabolite
Association: protein-metabolite associations by manual literature curation
Measurement: association by literature curation

Genes (34):
- CEL (carboxyl ester lipase)
- CPT2 (carnitine palmitoyltransferase 2)
- APOB (apolipoprotein B)
- LIPA (lipase A, lysosomal acid type)
- LIPF (lipase F, gastric type)
- LIPE (lipase E, hormone sensitive type)
- PLB1 (phospholipase B1)
- APOA1 (apolipoprotein A1)
- APOE (apolipoprotein E)
- SLC27A1 (solute carrier family 27 member 1)
- P4HB (prolyl 4-hydroxylase subunit beta)
- MOGAT1 (monoacylglycerol O-acyltransferase 1)
- CETP (cholesteryl ester transfer protein)
- MOGAT2 (monoacylglycerol O-acyltransferase 2)
- PNLIP (pancreatic lipase)
- MGLL (monoglyceride lipase)
- LPL (lipoprotein lipase)
- PNPLA4 (patatin like domain 4, phospholipase and triacylglycerol lipase)
- MTTP (microsomal triglyceride transfer protein)
- PNLIPRP2 (pancreatic lipase related protein 2 (gene/pseudogene))
- DGAT2 (diacylglycerol O-acyltransferase 2)
- MOGAT3 (monoacylglycerol O-acyltransferase 3)
- APOA4 (apolipoprotein A4)
- LIPG (lipase G, endothelial type)
- APOA5 (apolipoprotein A5)
- CD36 (CD36 molecule (CD36 blood group))
- CPT1A (carnitine palmitoyltransferase 1A)
- CES1 (carboxylesterase 1)
- PNPLA3 (patatin like domain 3, 1-acylglycerol-3-phosphate O-acyltransferase)
- DGAT1 (diacylglycerol O-acyltransferase 1)
- LIPC (lipase C, hepatic type)
- PNLIPRP1 (pancreatic lipase related protein 1)
- CPT1B (carnitine palmitoyltransferase 1B)
- APOC3 (apolipoprotein C3)

Link: http://www.hmdb.ca/metabolites/HMDB49916
